Organism: Homo sapiens
Source: DSigDB
Evidence: approved drug, PubChem bioassay activity

Targets (3):
- CHRM1 (cholinergic receptor muscarinic 1): IC50 0.0635 uM
- CHRM2 (cholinergic receptor muscarinic 2): IC50 0.5737 uM
- CHRM3 (cholinergic receptor muscarinic 3): IC50 0.1308 uM

Compound: Solifenacin succinate
